CBEPB (human)
Homo sapiens, Enrichr library TRANSFAC and JASPAR PWMs

Set type: genes with a predicted binding motif of a transcription factor near the promoter
Resource: http://jaspar.genereg.net/html/DOWNLOAD/

Genes (2592):
OR11H2, RORB, ZNF260, DTNA, CFAP276, MBNL1, PCDHA2, MICAL3, HEMGN, LRRC23, ZNF8, KPNA2, POU6F2, MAP1B, ATRX, SRPK1, CHMP6, CLTRN, SPATA31H1, GJB1, SGF29, OXR1, MYCT1, TERF1, MBTPS2,
SMARCA1, ZNF778, ARSI, SELENOP, NTNG1, ATP1B1, ITGA6, ETFBKMT, KIAA0930, CST9L, SLC35G1, SOX6, KRT1, RPS27A, TNIK, PRDX4, EVA1C, IL36R, RAB11FIP2, FH, POPDC3, RIPPLY3, WDR12, ZFY, SLC7A4,
TSPAN1, PLEC, SNRPB2, AKR1B1, DUXA, RBMXL3, ALKBH8, RUSF1, MYORG, BDNF, ADD1, CASP1, RAB20, NDUFB9, PPIE, SAXO6, GTF2A1, FRRS1, SPC24, HMGB3, MARS2, YAE1, CENPS, TESPA1, PDE4D,
CCNB1IP1, ZNF420, ARSF, PRKN, ATP6V1B2, CLTC, ASMT, SCLT1, MANF, PAGE1, SPRY1, PLAGL1, NAP1L3, CFAP65, TIMM10, MUC7, GPR33, MAPK10, EVI2A, KIF27, TCF12, AKR1C1, MAB21L2, RPTOR, TNFSF4,
ZNF718, S100G, PHF24, SPRR1B, AP1AR, CFHR4, PTPA, H2AC13, INSL5, PSMD14, TELO2, CDKN3, ELAVL2, IFNGR1, GLIS3, NPR1, VIT, TNFSF15, USP8, C15orf62, BEND2, CXCL2, RAB32, SDHAF3, RASGEF1B,
ACACA, NAA11, IFRD1, MS4A4A, PRSS1, DENND1B, ACOT2, SLC27A2, FSCB, NDUFS4, GPX1, SULT1E1, CYP17A1, EDC4, SLC2A12, LPA, TPO, TXNDC5, CENPC, DNAJC9, EMC7, EYA1, TUT7, RFX6, DYM,
RBP4, KHDC3L, SLC19A4P, BTN3A2, LUZP2, ZNF608, FOXD4, SYCP2L, RABL3, MMS19, LTB, IMPDH2, SLC12A2, ZC4H2, RGS4, ENTPD6, KIF21B, HDGFL3, CCDC91, GPR45, MRRF, SH3RF1, MTDH, TLR8, TRIM55,
BTG1, RCAN2, CD247, QTMAN, NKD1, MEST, EFHD2, JAM2, KRTAP12-2, ABTB2, IL9, SPANXA1, SCARB2, MEF2C, SACK1D, CRB3, PPP1R12B, UBE2E1, DBT, FUT1, KCNT2, IL33R, C2orf81, AKAP17A, MAP3K7,
LGALS3, SCGN, STARD3NL, MCMDC2, ITCH, TMEM192, XPOT, CNGA1, GCH1, TOPORS, SELENOK, PRAMEF10, IFI16, CD79B, ARG1, GYG1, GCK, KRTAP26-1, ST7L, CABP5, HEATR4, ZSWIM7, TMEM140, ANXA10, SERF2,
ATG4B, CAVIN2, WNT16, GPR176, SPMIP8, IL26, CD44, NDUFB6, NUDCD1, CHCHD5, FBXO22, LIPT2, EBP, RHOH, VRK2, LAMP5, B3GALT1, XRCC2, MYO10, RNF19A, REM1, FOXP2, SNX20, TSACC, PON2,
CYP2U1, FBRS, PRKACB, GABRG2, LOC100329135, SERPINB8, CD52, VDR, LRRC10, FOXD4L1, TSKS, P2RY14, MLIP, KCNV2, ACACB, CDCA7L, TMEM169, EZH1, WFDC6, ELF2, TMEM14EP, GUCA1C, SGCD, MS4A6A, NEMF,
NMNAT2, OR52K1, CEACAM21, L3MBTL4, ANP32E, ESCO2, TMEM72, FNBP1L, COL26A1, CLDN17, LIMK2, AMACR, FKTN, PDE11A, ASB9, FYRD1, MAP3K13, FAM229B, CAMKK2, SPATA21, SPDYA, SET, GPRIN3, XRN1, LRRN3,
ITGA4, SARDH, KCNJ5, DEFB110, PRAMEF8, RIPK4, FOXN4, SKP2, UBALD2, EPM2AIP1, PPP3R1, RAVER2, NUFIP1, BTLA, GAP43, TSPAN6, DNAAF11, NFIB, FZR1, ROBO1, RPF1, MITF, ZNF331, GPR68, OTUB1,
UNC93A, MAEA, GHRL, ANTXR2, ANKS1B, GRIK2, SYTL5, LPXN, POP5, PAK6, ZNF589, MAP7D3, KNL1, NCKAP5, NKX3-1, NPNT, CLEC14A, NOX3, LYPD1, PDE7A, ZNF532, ELMOD2, SOCS4, CHST9, OR10W1,
RFC1, NBPF15, TANK, SAP30L, HCRTR2, CES1, PEAK1, CXXC1, NPY1R, LILRA5, SPATA32, BCAS1, CD1C, ZCCHC8, ATXN7, ODZ3, MACIR, NUDT9, C11orf71, SLC16A3, KDM5B, RECQL, GUCY2F, CEP85L, PIK3C2A,
HDGF, TNMD, EIF4G3, PLBD2, SERINC2, ATG2A, ERMN, ZNF320, KRTAP11-1, GABRG3, PLEKHG5, CDT1, FICD, XIRP2, AK9, PHIP, APPL1, ARHGAP6, STARD4, EPS15, EFCAB14, NDUFB3, PRKG1, RP2, CMTR1,
OR2W5, EPHB6, CDK1, ARPC2, PIRT, MAB21L3, DDIT3, HOXB3, KLF14, MFGE8, NUDT10, ZNF791, CSTF2, KCNIP4, TMCC2, UNKL, PHF8, TNPO1, SPATA31D1, HLA-DMA, MRE11, SIX1, COCH, PLEKHB1, AFP,
ENAM, CRB1, ZNF619, KRTAP22-2, CT47A11, STX7, SLC39A8, MARCHF1, CHMP1B, GAN, DNASE1L1, CAPSL, PPARG, RNASE12, DNAAF2, COL9A3, SDCBP2, METAP1D, PFDN1, SLC35E3, IL36RN, NUS1, PIGY, LYRM4, KCTD12,
AGXT2, EDAR, MGC87042, TOMM40, POU5F1B, AMPD1, FBLN5, OR51B2, ZNF248, FYB2, ORMDL2, MXD1, ABCG8, BMX, IFT122, CAVIN4, AFG2B, TMEM17, SREK1IP1, TAT, NRAP, C10orf90, DNAJC15, MOSPD2, ACTR2,
ZNF670, HEXA, RMDN2, KLRF1, GPR149, ACTL6A, DCST1, PNMA5, ABCA10, FTSJ1, DEPDC5, SAMD8, SSPN, ITM2A, ARL6IP4, ELP3, ACVR1C, CKAP2, PGM1, GYS1, NTN1, CFAP91, RAB40A, GMNN, ATL1,
TJP1, LVRN, HCCS, ITFG2, MVB12B, COQ7, ZC3H3, INO80C, PTPDC1, ANKLE1, ZNF486, GABRA6, ELOVL4, FMO5, GABRR1, CUX1, UBE3A, SEC31A, DICER1, YWHAZ, NIF3L1, PCDH11Y, GNL1, SCOC, FOXR2,
VAMP4, AADACL2, PKIB, NEB, FBN1, NR2C2, CIB1, CATSPERB, ZNF679, MAGEB6, GPR22, ZNF684, ZNF233, LRP1B, ARL9, MDM4, SULT1C2, ZNF33A, FAM220A, AGPAT4, FBXO27, GRK1, TRIM31, CFDP1, TSGA10IP,
KDM4A, SLC14A1, ASTN1, BRD10, MAPDA, TSPAN2, ACCSL, PPIL3, SLC25A24, GIMAP5, IQUB, RPGR, RSPH10B, ANKRD28, GPAT2, CNGA4, ACSBG1, SMIM14, CHRM5, MTERF4, CSNK1A1L, SGO2, MRPL55, PI4K2B, LOC221710,
PPP2R5C, SPTBN1, BEX3, BANP, SH3D19, AK2, GPR15LG, ADTRP, TMEM200C, MRPS24, GABRB3, UTP25, RSPH10B2, SFI1, CLCN3, CIP2A, PLAG1, LAPTM5, SEM1, TRIM44, MRO, FOXD4L3, FHDC1, SPATA19, DDR1,
HDAC8, HLA-DOA, GTF2B, PPDPFL, TPBG, CXCL11, COMMD3-BMI1, NPSR1, JCHAIN, FUBP3, LINGO2, TRAF3IP2, ELAPOR2, H3-3A, CBLN2, UBXN2A, GFRAL, PAGE2B, PCDH18, STK38L, XKR8, MSI2, SPOCD1, LARP4, ZNF662,
LRRC28, HUWE1, CEACAM19, ETV1, PEX13, CXorf66, PPFIA1, TMEM14A, MOB3B, SLC6A15, CEP57L1, SMARCA2, CC2D2B, KIFBP, FCGR2A, SLC16A12, SMC2, LOC401387, LIN28B, TTC22, KIAA1549L, ALDH1A1, COMMD6, CCDC152, WASHC2C,
ZNF85, LSMEM2, TAF2, RPL35A, FAM170A, DLG2, SEPHS1, SPC25, MANBAL, APOBEC4, SLC25A28, CPEB3, MXRA7, GPX3, PDXDC1, GYPE, PPARD, PLIN2, PPIAL4G, CHPF2, RBM18, PRPS1, SYNE2, CSMD1, TMEM181,
PCDHB7, LIFR, SPINK9, OGN, STK38, ZNF780B, CAPN2, WDR7, MYO16, DGKB, PLCZ1, STRN3, IL31RA, LOX, ZNF354A, WIPF1, DR1, ASB10, ATF2, CARD17P, MBNL3, USP45, SIAH3, AARD, SPTA1,
PDE5A, PNLIP, OTOA, ZFX, RALGAPA1, TMEM8B, UGT2B7, SRPK2, TSPYL1, ATG10, SLC4A7, LY9, TP53BP2, OSGEPL1, MYH4, OMG, TEX28, AKR1C4, TMEM144, SOX30, C9orf163, GNAI1, FAM110A, UBE3C, SLAMF7,
B4GALT4, PEX3, CALHM4, IL12RB1, PGAP4, DDIT4L, PPRC1, CCDC54, AKAP9, TAS2R50, EEF1E1, PRP4K, KDM1B, KATNB1, C1S, LONRF2, PRY2, LRRC37B, TP53BP1, SCN8A, CCAR2, SORBS2, DEDD, PROP1, PAM,
MINPP1, GOLGA4, CDK14, UBXN11, TCF21, STON1-GTF2A1L, NOL4, ENTPD1, FREM2, RHOT1, PLPP1, CLDN8, CDY2A, PPP1R36, CRYL1, UPP1, KLHL4, CATSPERT, COX7B, LRRIQ1, SPINT3, DEPDC1, CASP6, ZNF595, NDUFB5,
OR52L1, OCIAD1, MAP2K2, TCEA1, RALBP1, ZNF675, NDRG2, HRNR, ITGAM, SYBU, TARM1, ASTN2, RPL31, PPARGC1A, RIPOR2, C2, FOXD4L6, BLOC1S4, ANKRD10, TP53AIP1, POC1B, TXNDC12, TMF1, TJP2, IGSF11,
RABGGTB, C1orf162, ACRV1, DRAM2, COA8, TRPC6, EGLN1, ADH7, PABIR3, MTRNR2L1, CC2D2A, SENP6, SLC3A1, CD36, ABCA12, RSPO2, CASP12, C1R, GALNT2, DSC3, PIP4P1, LRRC37A, DTWD2, ZIC4, VWA8,
QKI, ZNF777, CSRNP3, P2RY1, ST3GAL5, HSPA14, FGL2, CGA, ZNF133, BMS1, NFE2L2, DGLUCY, CHMP7, SLC10A4, CAT, GNRHR, TMED5, PRR13, DEFB126, PTH, IL23A, UGT2B28, SAXO4, ZCCHC13, SLC35A3,
ZNF585A, ZNF682, HUS1B, ALOX5AP, CEP162, SLC7A8, CCL3, SLA, DDX56, CHL1, RGS13, RAB11B, CFAP300, CDH6, RARB, COL28A1, CCNH, SASH1, GYPA, WFS1, GRIP1, KRTAP2-4, CTH, FGF2, TRIM24,
GRAMD2B, SCMH1, CT47B1, HOPX, ESS2, DHX15, TSPAN12, OR51Q1, EQTN, NCOA4, ANKDD1A, PCP4L1, LMNB1, MTX2, RGS3, FBXW11, SHCBP1L, AGT, HSFY1, TDRD5, BLTP3B, CLTCL1, FGB, TMT1B, DUSP18,
NRXN1, ATP2C1, PIWIL2, FCRL6, SEC11C, RSU1, COL6A5, SCAMP2, TTN, COL6A6, RTN1, CDK6, ZBTB8A, ZNF256, WFDC8, FRG2, GABPA, DYNC2H1, KRTAP4-1, KRT73, GADD45G, CXCL9, DYNLT5, BET1, NEK3,
ZZZ3, POGZ, PREX2, PIAS1, VAMP3, IL2, VASH2, TRPV5, GPAM, PI3, ANGPT1, TMOD2, TAF1, IQGAP2, DSG3, ADAR, CLGN, ZNF385B, BNIP1, SORT1, PRR32, PTP4A1, EIF3E, RFC4, PPIAL4E,
ALDH5A1, PGLYRP4, DENND2B, IFNA7, A2M, RMDN1, RAPGEF6, ARHGAP42, FCRL1, DNAAF9, FAM174B, LBR, SLCO1B1, KIFC1, MGAT4A, XKR5, LENG8, CEACAM20, FBXW7, GPC6, FBXO11, CCPG1, YLPM1, SETD3, PPT1,
ZNF625, ZNF282, H1-4, NBPF1, TRPM6, UBQLN2, VWA5A, RPL14, RAB9A, ZNF519, QRFPR, INTS2, THAP5, UPK1B, UGCG, TENM1, TUBGCP5, WIPI1, MTUS2, CCNB3, GLIPR1L1, FBXL4, C4BPB, MID1, ACYP2,
PEX2, GBA3, TMSB15B, AARS2, BCL6, PLEKHA5, NIBAN2, DEPTOR, TUBAL3, CUTC, AEN, FAABTP, TRMT13, CD300E, ESM1, OR56A1, HORMAD1, COL4A2, SPANXA2, ACSM2A, FPR3, ARMCX2, MRAS, CTNNA3, FRS2,
FAM204A, FAM222A, ZNF560, POU2F1, MINDY4, RBM22, TCEAL9, NMI, MPZL2, CERS2, NOL6, PRDM7, SLC24A1, NCAM1, PHACTR2, EIF4G2, NKIRAS2, DCAF8L2, IFNA5, LRCH2, RPAP3, RASSF6, KRTAP24-1, STEAP4, HLA-DOB,
FYN, BMI1, RAD51AP1, CCDC8, LMAN1, ATOH7, BMP6, PTPRU, GNG4, LAS1L, AHSP, SLC25A3, RNLS, GTF2E1, CHM, TIAM2, ZNF618, CXCL5, IL13RA1, PCDHB13, PLBD1, AGAP4, RETREG1, LRRC7, MBD3L1,
ANO6, CCNA2, GDAP1L1, TSGA13, ZNF285, PNPT1, GABPB1, PRR16, CRADD, CCDC68, TMEM161A, PDC, ZNF599, PPM1H, CEP290, FOXM1, FAM181A, SLC7A1, OR4A5, NPVF, PRKG2, CCNJL, NEK1, RAD51B, C5,
TAF9, TASL, TMPRSS11D, CORO2B, NOXRED1, WDR24, SMAP2, PRND, GSTM1, CPB2, ROGDI, FBXL13, SPHAR, OR52D1, KLHL13, FZD2, VPS37C, CPS1, UGT1A6, SLCO1A2, NACA, LINC02915, ELOA2, ELAVL4, GCDH,
RSRC1, MYOZ2, NKRF, ZNF622, GTF3C4, SH3BGRL, ZNF160, HMSD, A1CF, MAL2, MC2R, ZNF365, FBH1, FBXO9, SERPINA7, HIPK4, ANK3, GPR174, OR52N4, REG1B, SPANXB1, LHCGR, UBFD1, HEPACAM2, DHCR24,
ELP4, MAGI3, MFSD1, SRY, TUBA1A, CARNMT1, ACIN1, EVI2B, KBTBD12, KIF7, CLCA2, CBX5, ING1, FMO1, PGR, RIT1, SH2D1A, HTR3D, FGF14, EPHX3, GIMAP8, KRTAP3-2, KIF20B, MAGT1, KITLG,
IFIH1, SYAP1, KIAA1143, NFRKB, COX7A2L, NAA30, DNASE1L3, MED16, RACK1, CNOT7, PTH2R, PRRG1, H1-1, AMPD3, ACOT12, KLRC4, FBXO8, PCDHA9, BCL2L10, SLC35B3, ZNF135, SMAD1, LRFN2, LMOD2, MPP2,
CHD1L, PKHD1, C1QTNF7, RFPL4B, RNF20, TGS1, DYNC1I2, ABHD10, HEXIM2, SPINK13, DSPP, ODF2, UBE2T, VLDLR, ATP13A4, VCAM1, HLA-DRB4, EPHA7, MTRNR2L5, KRT6B, ACSM2B, PDGFD, DPT, ESF1, VWDE,
IQCJ-SCHIP1, CEP250, PPIAL4A, PCDHGC3, GPR55, SCNN1B, ZNF93, FAF1, ZNF577, GADD45A, KRTAP3-1, VRTN, NXF1, NLRP10, RRN3, MRPS9, FUT3, PTHLH, DCX, SLC17A1, HMGXB4, ADARB2, DERL1, GORAB, SPATA18,
GALK2, GLRA1, ZCCHC7, FRMD6, SIGLEC6, HBG1, FMO4, HMBS, SERPINB3, FAM111B, STX17, SLC39A2, CRYZ, KLRD1, IFNA4, IL17RE, CALCRL, EFCAB5, TNFRSF17, GLRX2, MARF1, LOC100132146, FILIP1L, TUBB, MARVELD1,
TMEM232, USP1, DMXL2, MPV17L, CCR2, HOXC6, NEBL, ABTB3, CAV1, PNLIPRP3, CSDC2, DCBLD2, CLRN1, ADAMTSL1, HSF2, LPAR3, TULP4, THSD4, CELF1, AARSD1, PCED1B, SERPINB7, C9orf72, DCAF8L1, FAM186B,
FKBP15, ZBTB33, IFNA1, EDIL3, SCAPER, INO80D, RANBP6, OGT, EIF3J, TMEM106B, CLINT1, PBDC1, EFCAB3, GABRA5, GPCPD1, KRTAP9-2, NOP53, TAFA2, DNAJC7, UGT3A1, IL10RB, ZSCAN18, SPATA17, FAIM, ZNF416,
SLC9B2, ERCC4, ZNF26, TRAPPC6A, GDF10, SUMO4, PIGK, PGBD2, DHX8, ABCA8, CASTOR3P, MMP9, GYPB, GART, GRM3, HEMK2, C1orf53, SERP1, C1orf198, EYS, NTPCR, RPL37, SLC35A1, REG1A, PPP1R9A,
FRG2C, RBFOX2, TFB1M, ANO4, CNOT2, OR10H2, ABCB5, RNF141, ART3, FNTB, ZSCAN26, PDE4B, PTEN, PPP2R5A, GSTA5, RORA, PROS1, SAA4, GC, GJA1, LYPD5, DDI1, SPANXN2, CHGB, SAMSN1,
ANKRD17, FGL1, UPF3A, KLC4, TAFA1, PKD2L2, UBE4B, CYP4Z1, PZP, OPRD1, KLHL27, SFT2D2, HNRNPA1, ASAH1, OPRM1, ZNF19, CLEC7A, TMPRSS11BNL, TMSB15A, TRDMT1, SPECC1L, SLC75A1, SNRPN, PDZD4, SOWAHA,
VPS54, NT5C1B, DMRTA1, ZBTB10, CSTF3, CMC1, SNX31, ALMS1, CXCL8, FERMT1, DRG1, SPRED2, YWHAH-AS1, GALC, DIAPH1, SYT1, GTPBP8, AGAP9, ARF4, DDX4, TMED9, SPATA6, HOXD10, PCDHA6, IGSF10,
WASHC5, COMMD3, FAM114A1, CREBZF, SUPV3L1, XAGE3, OR10J1, SOX4, NDP, ST6GALNAC5, CROT, FAM162B, SHPK, MAK, LGALS13, CLEC5A, KRTAP2-1, ZNF22-AS1, CACNA1A, HDAC9, TAF15, SIAE, SPAG6, ZNF646, AP3M1,
TMCC1, ITPRID2, TBC1D10C, ABI3BP, SPATA45, SRSF2, ARL1, STAU2, P2RX3, ZNF185, APP, KRTAP4-5, TTC29, CLMP, MRC1, HMGN3, MALL, ZNF71, APOOL, IL17A, ZW10, GBP7, MGAT4C, HYKK, RAI14,
TXN2, CHRNA3, ARHGAP28, KCNA2, EGFLAM, FBXW10, IGIP, EVL, RTL9, WBP11, SLC38A4, PLCH1, EDDM3B, ARPP21, LYZ, IFT27, CHD2, FAM50B, ACTA2, GPRASP3, PRR27, TIGD3, AGPS, COPS6, IL7R,
SLCO2A1, DHRS9, POLR1B, PRAM1, POTEF, TMEM98, IL12B, COQ8A, KERA, CELA2B, ADGRB2, C8A, CDK20, UBE3B, ZNF43, DNAJC25-GNG10, KRTAP7-1, CPSF2, SCFD2, FANCE, GARIN2, ARHGAP19, ERVFRD-1, KRT24, PLSCR1,
GPM6A, ACBD5, LDLRAD2, COG3, SLC5A6, SCFD1, KCNQ5, SSH1, SPIN2B, ZDHHC15, GZMK, MKS1, KIF13B, TPH2, SLC5A7, EIF3L, LINC03122, TEX101, NAT1, TRAF6, FHL5, ANKH, NT5C1B-RDH14, BMP10, MICU1,
RTP3, KMO, H3-3B, GRB10, EPB41L2, HEATR1, ZKSCAN4, BTG3, GDAP1, GSTA2, MYH15, NHSL1, NANOGNB, DGUOK, FREM1, ASGR1, HIRA, TMEM126B, MECOM, FAS, MORC4, RNF149, MAP4K5, UBA7, ASAP3,
LAMB4, C20orf96, BLMH, CTSF, NANS, COX7B2, KLRC2, C18orf63, NADK2, ZNF23, NECAP2, ZNF546, TNFSF14, TTF1, HYLS1, CDY2B, ATP12A, GNPTAB, AGMO, GADD45B, NCF2, HNRNPLL, TMEM165, SERPINA1, CRBN,
KCNS1, B4GALNT1, PHEX, VAV3, FHL1, MKNK1, CYP3A43, RNASE9, LONRF1, BCL2L12, ODAM, DCSTAMP, CCL3L3, HAUS3, SEC22C, PRR5, LCLAT1, RTL8A, MAPRE2, NOL12, GAGE10, TAF7L, CCM2L, LTBP1, PITX2,
LYZL1, ARGLU1, FBXL17, HTATIP2, ZSCAN20, CYP2S1, DPM3, ACTR1B, RTL3, IFNAR2, RAB18, GPR82, TBX5, UTS2B, DMRT2, HTRA4, LCE1E, KRT31, ITIH2, EID1, CYP11B2, CRYGD, RTL5, RIPPLY1, DECR1,
GK, CHCHD3, SERINC1, C6, RASGRP3, NOX1, CFAP43, GRIA4, C7orf25, ZNF552, FAM217A, TBC1D7, MICAL2, TAOK3, MS4A5, ABCC9, RPL32, PPP1CA, FER, GTSE1, DLC1, DZIP1, DSCAM, BDH2, NEMP1,
EID3, ASPH, PHOSPHO2, RIMKLA, MS4A3, SNORC, ZNF234, TRIM15, MARCKS, SGCG, DDX60, PBLD, FFAR3, MAGED1, DCLK1, ADK, GSTA1, KCNK16, PLEKHG7, STYX, KRTAP25-1, SCGB3A2, CCNK, TNFSF11, IHH,
NOX4, DMD, AURKC, CFAP36, H2AC25, NXPE4, FSD2, PCSK2, FGF13, SELE, CD40LG, KRR1, RFLNA, LRTM3, U2AF1, ATP6V1C1, ADI1, SLC7A11, CDC6, ERAP2, CREB5, LMO7, LRRC3B, MCOLN1, TSLIG3A,
CSRP1, SRI, SPIRE1, PSIP1, MRPS12, AADAT, TTC23, CMKLR1, AOPEP, LYSMD2, SLITRK4, PTPRZ1, PICK1, ZC2HC1A, CXCL1, C1orf116, SERPINA9, FXN, COIL, USP9Y, RAD23B, VXN, SLITRK2, LAIR2, VBP1,
KEL, HDX, PRH2, FAM185A, SLC5A12, DYTN, CSN1S1, FAM78B, ANGPTL3, DNAJC25, IRAK3, HSPD1, DCN, GARIN4, FBXO16, DUSP21, YAP1, PPP1R1C, GPR34, IFT43, PATE4, FAM163B, TRAPPC3L, CASP4, RAB3C,
TSPAN8, TYSND1, SLC22A14, SCHIP1, ETAA1, SLC15A2, PCDH11X, EMSY, ZBTB25, UBE2A, TMX4, SMARCC2, ARHGAP24, ADAM7, TRMT11, ZC3HC1, ARL4A, JAM3, IL15RA, LUM, DYRK1A, CRIPAK, KCNA1, IGSF22, LANCL1,
IL12RB2, MAPK7, MTRF1L, PSMD5, EI24, NEIL3, OOSP2, GCA, DSTYK, NT5E, WASL, ZNF726, CDC42EP3, PATE1, LELP1, NDUFC1, SLC25A17, TMEM108, TMEM237, CLDN10, IGFL3, SYNPO2L, DRC1, VWC2L, MRPS18B,
MMP20, SLITRK1, NET1, ZSWIM2, YIPF1, FANCL, POLH, FOXN3, IL20RB, SLC4A10, GPR52, SLC16A9, SYTL2, ALPK2, CCDC138, SUCO, LOC100127983, POLDIP2, TMEM229B, DNAAF5, ZCCHC9, OTX2, SLC37A3, CAPNS2, ZNF14,
CYP2E1, CCDC69, LOC100288255, UBE2D1, BHMT2, SLC35A2, MTTP, CARD8, MTCL3, B3GNT4, ARHGAP25, CD300LD-AS1, LCA5, LAMTOR3, POFUT2, PPIAL4C, AZIN1, SPANXC, CUL2, WFDC10B, RHOBTB1, LIG3, SIGLEC5, TEN1, CLSTN3,
PARP4, AGXT, PIK3R1, DSP, SECISBP2L, ABCG1, SLC17A6, IL1RN, AHCYL2, F3, MORC1, SVOP, MYO1E, ASCL4, PRB3, ZNF222, LYN, RPL21, DENND4C, SCN2A, CLRN3, TRIOBP, RUNX1T1, EFNB2, FLT3,
TIGD2, GOT1, PTPRK, SLC26A7, STPG2, SCN7A, KLF9, NPFFR2, CENPS-CORT, GPNMB, EIF3H, MTRNR2L7, TMPRSS7, SLC13A4, OXGR1, RGMA, SAMD9L, MAGEC3, TRAFD1, BAG4, MXI1, CALD1, AGTPBP1, NRF1, IGSF1,
BLOC1S3, SRP19, SUMF1, HID1, CAMKMT, TSPAN13, ABCC11, PDCL, PFKFB1, PKD1L1-AS1, TMPRSS15, DNAJB4, SAT1, ZNF35, NT5DC1, CCDC66, TTC8, GPER1, MED23, GFM2, HSD11B1, ELF1, CILK1, KCNN4, STARD13,
GRM5, ZIC5, CFAP206, MIER1, CD1A, EPYC, SULF1, CST7, ATAD5, SUMO1, KDM4B, PRDM5, CYP8B1, OR52K2, RXYLT1, PIMREG, PTPRB, RPSA, THSD7A, SCAND1, MGAM, NAV2, GNG11, MAEL, MANEA,
RANGAP1, ZNF669, IDI1, KRTAP13-2, MARK1, ESR1, TSG101, TMEM33, GLT8D2, CCDC171, ATXN7L2, WDR88, GKN2, TNPO2, BRD4, GPD1L, ATP5PF, GSTA3, SHISA9, WDFY3, PDE4DIP, INSM1, CTSV, ZNF473, USP35,
DHODH, CHIA, FAM174A, CLDN14, THRAP3, MOXD1, CD180, HUS1, GCNT1, SLFN14, ZNF716, RXFP3, KLHL41, UACA, STARD10, PRY, RRM1, COX17, STX1A, NDFIP1, KYNU, RAB19, CCDC81, NCK2, ORC1,
GALNT15, SLC34A2, MYBPC1, PCBP2, H2AZ1, ABCD3, UGT2B4, FBXO34, SLC7A3, CLASP1, G0S2, IL1RAP, ALB, CLEC12A, PRDM1, IFNB1, SAE1, CAND1, NRXN3, PSMB2, GRPEL2, C7, ASCC3, MAGEB18, BEST1,
SPP1, TNFRSF10A, OR12D2, SPHK2, PHTF2, SEPHS2, APC, SLC22A13, PCBD1, HJV, MFF, FABP5, C21orf91, PHF21A, TRIM10, LAMB1, LPAR6, TFRC, PHLPP2, ZKSCAN3, CD1D, CAPS2, PTCHD4, ETFRF1, RIOK3,
RTL8C, CDH17, VAMP1, TNP1, VEGFD, ZNF800, NREP, GOLGA8B, BOLA3, RERE, SPART, SGCZ, RPGRIP1L, RNASE2, MTHFS, ENO1, KIF5C, CABYR, VSIG1, ATP6V1H, SRPRB, ZNF251, TOMM5, LRRC37A3, CA5B,
ZNF165, KRT25, MGAT5, DHFR2, SPRR2G, TENT2, HINT1, MYBL1, TMA16, ZNF410, KLF5, ANKRD44, RAC2, CFAP299, CASQ2, CNRIP1, PLPP5, SCAI, ATF7IP, PALMD, KLHL11, DZIP3, KLHL5, USP47, TRIM34,
FNIP2, ZEB2, GPLD1, HSFY2, PLCD4, ATP6AP1L, PRKD3, ALDOB, USP18, FSHB, STAP1, TSPAN19, NKX6-1, ACE, FBXL7, MC5R, CREM, MS4A14, KIF14, PRR5L, KIF17, H3C7, CTXN3, OR6A2, NEDD4L,
RNF133, CHCHD1, PFN1, ASAH2B, CNBD1, MYL1, KCNAB1, CR1L, NBPF11, ZFP1, TMEM244, LRIG3, ADGRL2, MGST3, GBP4, CDY1B, SPTY2D1, ZNF396, LAMA2, UAP1, UGT8, HPS3, KBTBD6, REDIC1, NAB1,
SP140, ZNF624, PPP2R2B, RGS1, ZC2HC1B, SGK1, KRT12, CLDN2, COPRS, CEMIP2, POLR1A, PREPL, MAGEA11, RTN4, C2CD4A, NAA15, ATP10B, USP44, SLC35F1, FILIP1, FAM177A1, WIPF2, FGFR4, ZNF530, HNRNPK,
AGR2, RANBP2, ZCCHC3, TNFRSF4, RIMS1, ZC3H14, BBX, SRSF7, LHFPL7, WDR1, MAPK8, SOX17, SIDT1, CCNQP1, CACNA2D4, SPAG11B, CPA3, VPS36, LCE2A, LNPEP, F8A1, ZNF695, SLC2A8, TDRKH, NEK10,
PCF11, TBCCD1, FIG4, CLEC2D, FHAD1, EXOC5, XK, ACTL8, SEPTIN7, TAFAZZIN, C4orf33, TRIM25, HNRNPUL2, TCEAL6, KLK14, RPA4, ATP6V1E1, ZNF793, TMPRSS11E, MCUR1, PRMT8, FGA, TBL1X, MCTP2, RPS19,
ANGPTL7, TAMM41, PPP2R3C, ANAPC7, KDM5D, ACOX3, BLNK, FCN1, MTSS1, NPHS2, GOPC, FMO3, CPEB1, PTPN23, DOK4, SLPI, MCF2, CRISP2, TBR1, EIF3I, DGKH, SNAP23, CCDC25, DNAJC2, CRP,
SNX10, ACE2, CACNG5, CRTC1, TBC1D3C, SH3BGR, ANKEF1, PPA2, MMP12, HFE, SFSWAP, PTCD3, ZBTB18, ADGRL3, BRD2, LRRTM4, APPL2, CAPZA3, KDM7A, ABCF2, ZNF606, ZNF148, ASB14, SMARCC1, BARX2,
FAM194C, ESRRG, PHAX, GPRC6A, ZNF654, XKR3, SIRAL1, ZNF507, H1-7, TBXA2R, TTC39C, HEPN1, TMEM200A, PSMB8, H2AP, CD8A, PLAC8, HEPH, TRPS1, WDR49, OPN5, CTAGE1, DUSP3, KCND2, KRT38,
VDAC2, COL3A1, SLC52A3, GOLPH3L, RBM19, FAM117A, KATNAL2, PIP4P2, SPANXD, ZNF334, HLA-E, ZNF250, TMPRSS11F, TMEM59, PATE3, PRKAB1, CFAP47, B3GALNT1, ASB4, GLRA3, PLN, TTK, SIKE1, LCT, AQP2,
CBY2, DEPDC7, NR4A1, IQCJ, KLHL8, DEGS1, RAB9B, CCL23, SLC22A6, CACNB2, SYNE1, CCDC191, GLMP, CPVL, SLC9C2, SUB1, ZFP82, ZNF112, TTC19, ZBTB39, CDKL5, CCDC6, PRDM2, TIMM8B, TMEM39A,
GSDMC, UBE3D, WHR1, MTF2, STAC, LY96, ZNF713, OLIG1, CDC123, MPHOSPH9, PJA1, ZBTB20, KRT26, TMEM131L, CRISPLD1, KCNRG, ATP6V0A4, AKR1C2, RNASE3, ZNF804A, SLC35D2, KCNJ4, KHDC1L, NCOA7, EHF,
PTPRC, MINDY2, LARP7, RAB37, ST6GALNAC3, BMP5, NEO1, PATE2, TALDO1, FERMT3, TTR, ARL14, ZNF626, TET2, CEACAM1, LILRA2, TAS2R13, TAAR5, TAF1A, RCAN1, SLC39A5, SLC9C1, SLC67A2, SPATA31D4, NUDT17,
AKR1B10, TRPC3, ACADL, TP63, KDM3A, RBP5, TLR7, PRPF38B, SLC17A5, FGD5, BCO2, USP39, HOXC4, LIG4, ALAD, TCEAL2, TAS2R1, TCEAL3, TPX2, LIAS, MAT1A, CFC1B, FAM124B, PHB2, C21orf58,
CA8, STK4, ZNF397, NCALD, SSRP1, LZTFL1, SUMF2, PRAMEF6, TXLNGY, IPO11, RANBP17, SPATA31J1, MOAP1, NLRC4, NRBF2, ANP32A, GPR156, CFC1, CCDC18, CCDC7, SNX16, TLR3, STPG4, ZNF311, DUSP13B,
CYP2D6, GYPC, SLF1, MRPS15, TFDP2, NLRP7, PBK, PHOSPHO2-KLHL23, KBTBD3, CDH4, LYRM9, PPIAL4F, ME2, C10orf105, ADGRL4, CORIN, ZFYVE28, RGSL1, ZNF24, SRGN, LDLR, ABL2, TBL1XR1, CLCC1, GLT6D1,
MACROD2, PSMC2, VCPKMT, SH3TC2, SERPINI2, IMPG2, DRC4, DHRS7B, SLC6A14, PMCH, MPPED2, GGT6, ADIPOQ, POU1F1, RNF145, AFF1, ANAPC5, IP6K2, LRRC37A2, NUP42, PPIAL4D, SLITRK6, SOX14, RPL22, GSG1,
IYD, LCNL1, ACOT4, DDX28, GEN1, NFIA, GCOM1, PSMA8, SERPINB4, ADAT2, CD40, KRTAP6-3, EFCAB12, HEG1, IBSP, BHLHE22, PAGE2, TMEM100, OXSM, ASPA, IFTAP, RDX, EFCAB6, SYCN, LPP,
CLIC5, YIPF5, RAMAC, ZNF879, IKZF3, CLUL1, ANGEL2, KBTBD7, YTHDF3, FAM9C, HLA-F, KCNJ16, PROK1, ANO1, VEPH1, CCDC71L, C4BPA, CFAP70, UBE2G2, UBN1, ACSL4, TTC39A, EEA1, NDUFAB1, FNDC3A,
TMEM179, RBFOX1, PTX3, SLC8A1, SPMIP2, GSTM4, MMACHC, KRTAP5-7, CSMD3, WDR43, FGFBP3, CDY1, CAPN13, EPS8, FAM153B, MCHR2, AKAP12
